Gene list: connexon complex
Species: Homo sapiens
Database: Harmonizome dataset COMPARTMENTS Curated Protein Localization Evidence Scores
Description: An assembly of six molecules of connexin, made in the Golgi apparatus and subsequently transported to the plasma membrane, where docking of two connexons on apposed plasma membranes across the extracellular space forms a gap junction. (Gene Ontology, GO_0005922)
Set type: cellular component
Association: protein-cellular component associations by integrating evidence from manual literature curation
Measurement: association by literature curation

Genes (20):
GJD3 GJA1 GJB2 GJA5 GJB1 GJA8 GJA9 GJD4 GJA4 GJA3 GJC2 GJA10 GJB4 GJB5 GJB3 GJB7 GJB6 GJC1 GJC3 GJD2
